Organism: Homo sapiens
Source: Enrichr library Virus-Host PPI P-HIPSTer 2020
Set type: human proteins that interact, or are predicted to interact, with a virus or viral protein
Resource: http://phipster.org/

Genes (100):
ACTN1 AMPH ANKUB1 AP2A1 APP ARHGEF38 ARHGEF4 ATM BAG1 BAG3 BAG6 BAIAP2L2 BRCA1 CDC16 CDK2 CLTC CSNK2A1 CTNNB1 CUL3 DDI1 DNM1 EP300 ESR1 EZR FAF1
FN1 GRB2 GSK3B HERPUD2 HGS HMGB1 HSPA4 HSPA5 HSPA8 ISG15 ITGA4 MACF1 MDM2 MSN NBR1 NEDD8 OR51G1 PACSIN1 PPP2R5C PSMD1 RAB39B RAD23A RAD23B RB1 RBCK1
RBL1 RBL2 RGS9BP RPL13 RPS27A SFN SHARPIN SNX32 SPTAN1 SPTBN2 SQSTM1 SRC STAT1 STAT3 STX12 STX1B STX2 STX3 SUMO1 SUMO2 SUMO3 TMUB2 TPM1 TPM3 TRIB3
TSG101 TUBB2A UBB UBC UBD UBL4A UBL4B UBQLN1 UBQLN3 UBQLN4 UBQLNL UBTD1 UBTD2 UHRF1 UHRF2 UTRN YWHAB YWHAE YWHAG YWHAH YWHAQ YWHAZ ZFAND4 ZNF24 ZSCAN10

Set: Human alphaherpesvirus 1 large tegument protein (gene: UL36)
